aortic valve disease
Homo sapiens, DISEASES (Jensen lab), knowledge channel; confidence from 1 to 5

A heart valve disease that is located in the aortic valve.

Identifier: DOID:62
Synonyms: aortic heart disease; aortic valve disorder; aortic valvular heart disease; aortic valvular heart disorder
Parent terms: is a heart valve disease; is a aortic disease
Child terms with annotated genes: aortic valve stenosis (48)

Genes annotated directly (1):
- ELN (elastin): confidence 5, MedlinePlus

Further genes annotated to more specific terms (47):
- ABHD11 (abhydrolase domain containing 11)
- ACAD9 (acyl-CoA dehydrogenase family member 9)
- ACTC1 (actin alpha cardiac muscle 1)
- ACTN2 (actinin alpha 2)
- BAZ1B (bromodomain adjacent to zinc finger domain 1B)
- BCL7B (BAF chromatin remodeling complex subunit BCL7B)
- BUD23 (BUD23 rRNA methyltransferase and ribosome maturation factor)
- CALR3 (calreticulin 3)
- CLDN3 (claudin 3)
- CLDN4 (claudin 4)
- CLIP2 (CAP-Gly domain containing linker protein 2)
- CSRP3 (cysteine and glycine rich protein 3)
- DNAJC30 (DnaJ heat shock protein family (Hsp40) member C30)
- EIF4H (eukaryotic translation initiation factor 4H)
- FKBP6 (FKBP prolyl isomerase family member 6 (inactive))
- FZD9 (frizzled class receptor 9)
- GTF2I (general transcription factor IIi)
- GTF2IRD1 (GTF2I repeat domain containing 1)
- GTF2IRD2 (GTF2I repeat domain containing 2)
- hsa-miR-590-5p
- JPH2 (junctophilin 2)
- LAT2 (linker for activation of T cells family member 2)
- LIMK1 (LIM domain kinase 1)
- METTL27 (methyltransferase like 27)
- MLXIPL (MLX interacting protein like)
- MYBPC3 (myosin binding protein C3)
- MYH7 (myosin heavy chain 7)
- MYL2 (myosin light chain 2)
- MYL3 (myosin light chain 3)
- MYOZ2 (myozenin 2)
- NCF1 (neutrophil cytosolic factor 1)
- NEXN (nexilin F-actin binding protein)
- NSUN5 (NOP2/Sun RNA methyltransferase 5)
- PLN (phospholamban)
- PRKAG2 (protein kinase AMP-activated non-catalytic subunit gamma 2)
- RFC2 (replication factor C subunit 2)
- STX1A (syntaxin 1A)
- TBL2 (transducin beta like 2)
- TCAP (titin-cap)
- TMEM270 (transmembrane protein 270)
- TNNI3 (troponin I3, cardiac type)
- TNNT2 (troponin T2, cardiac type)
- TPM1 (tropomyosin 1)
- TRIM50 (tripartite motif containing 50)
- TTN (titin)
- VCL (vinculin)
- VPS37D (VPS37D subunit of ESCRT-I)
